Organism: Mus musculus
Source: Alliance of Genome Resources curated wild-type expression (part 2 of 2)
Aspect: anatomical structure

Genes expressed here, continued:
- Med13: (TS02, RT-PCR) PMID:29325037; (TS02, immunohistochemistry) PMID:29325037
- Med13l: (TS02, immunohistochemistry) PMID:29325037
- Meg3: (TS02, RNA in situ) PMID:9626496
- Mfn2: (TS02, immunohistochemistry) PMID:16083859
- Mir203: (TS02, RT-PCR) PMID:41811946
- Mixl1: (TS02, RT-PCR) PMID:21731673
- Mkrn1: (TS02, RT-PCR) PMID:21731673
- Mpp4: (TS02, RT-PCR) PMID:25896510
- Mrpl42: (TS02, immunohistochemistry) PMID:35778392
- Mrpl44: (TS02, immunohistochemistry) PMID:35778392
- Mrps27: (TS02, immunohistochemistry) PMID:35778392
- Mrps31: (TS02, RT-PCR) PMID:21731673
- Msh6: (TS02, RT-PCR) PMID:21731673
- Mta1: (TS02, immunohistochemistry) PMID:20720167
- Mta2: (TS02, immunohistochemistry) PMID:20720167
- Mta3: (TS02, immunohistochemistry) PMID:20720167
- Mtf2: (TS02, RT-PCR) PMID:21731673
- Mtmr7: (TS02, RT-PCR) PMID:21731673
- Mtor: (TS02, immunohistochemistry) PMID:34013332; (TS02, western) PMID:34013332
- Mxra7: (TS02, RT-PCR) PMID:25896510
- Mybl2: (TS02, RT-PCR) PMID:21731673
- Myc: (TS02, RT-PCR) PMID:21731673
- Mycl (Mycl proto-oncogene, bHLH transcription factor): (TS02, RT-PCR) PMID:21731673
- Myh10: (TS02, immunohistochemistry) PMID:21215633
- Myh9: (TS02, immunohistochemistry) PMID:33871354
- Nanog (Nanog homeobox): (TS02, RT-PCR) PMID:27015307
- Nanos1: (TS02, RNA in situ) PMID:12834871
- Ncam1: (TS02, immunohistochemistry) PMID:8005097
- Ncoa1: (TS02, RT-PCR) PMID:21731673
- Ncoa3: (TS02, RT-PCR) PMID:21731673
- Ndufaf1: (TS02, RT-PCR) PMID:35778392
- Nelfa: (TS02, immunohistochemistry) PMID:31932739; (TS02, immunohistochemistry) PMID:36577375
- Nelfb: (TS02, immunohistochemistry) PMID:36577375
- Nelfcd: (TS02, immunohistochemistry) PMID:36577375
- Nelfe: (TS02, immunohistochemistry) PMID:36577375
- Nes (nestin): (TS02, RT-PCR) PMID:21731673
- Neurod1 (neurogenic differentiation 1): (TS02, RT-PCR) PMID:21731673
- Nfatc1: (TS02, immunohistochemistry) PMID:18351675
- Nfatc2ip: (TS02, RT-PCR) PMID:21731673
- Nfu1: (TS02, RT-PCR) PMID:21731673
- Ngdn: (TS02, RT-PCR) PMID:21731673
- Nid2: (TS02, RT-PCR) PMID:25896510
- Nipbl: (TS02, immunohistochemistry) PMID:40804526
- Nle1: (TS02, knock-in reporter) PMID:16611995
- Nlk: (TS02, immunohistochemistry) PMID:18351675
- Nlrp2: (TS02, immunohistochemistry) PMID:28630100
- Nlrp4f: (TS02, immunohistochemistry) PMID:31575650; (TS02, RT-PCR) PMID:21731673
- Nlrp5: (TS02, immunohistochemistry) PMID:18057100; (TS02, immunohistochemistry) PMID:20830304
- Nlrp9b: (TS02, immunohistochemistry) PMID:26411641
- Nme6: (TS02, RT-PCR) PMID:35778392
- Noct: (TS02, RT-PCR) PMID:21731673
- Nomo1: (TS02, RT-PCR) PMID:21731673
- Nop2 (NOP2 nucleolar protein): (TS02, immunohistochemistry) PMID:26632338
- Notch1 (notch 1): (TS02, RT-PCR) PMID:21731673
- Npl: (TS02, RT-PCR) PMID:31777931; (TS02, RT-PCR) PMID:36178098
- Npm1: (TS02, RT-PCR) PMID:21731673; (TS02, RT-PCR) PMID:31000741; 6 more
- Npm2: (TS02, immunohistochemistry) PMID:17044029
- Nr5a1: (TS02, RT-PCR) PMID:21731673
- Nr5a2: (TS02, RT-PCR) PMID:21731673
- Nr6a1: (TS02, immunohistochemistry) PMID:12493724; (TS02, RT-PCR) PMID:21731673
- Nras: (TS02, RT-PCR) PMID:21731673
- Nucleolin: (TS02, immunohistochemistry) PMID:7772340; (TS02, immunohistochemistry) PMID:2100262
- Nudt21: (TS02, RT-PCR) PMID:36563685; (TS02, immunohistochemistry) PMID:36563685
- Numa1: (TS02, immunohistochemistry) PMID:26062014
- Nup85: (TS02, knock-in reporter) PMID:26142281
- Obox1: (TS02, immunohistochemistry) PMID:37459895
- Obox2: (TS02, immunohistochemistry) PMID:37459895
- Obox3: (TS02, immunohistochemistry) PMID:37459895
- Obox5: (TS02, immunohistochemistry) PMID:37459895
- Obox6 (oocyte specific homeobox 6): (TS02, immunohistochemistry) PMID:17676645; (TS02, immunohistochemistry) PMID:37459895
- Obox7: (TS02, RT-PCR) PMID:31777931
- Omt2a: (TS02, RT-PCR) PMID:21731673
- Onecut1: (TS02, RT-PCR) PMID:21731673
- Oog1: (TS02, RT-PCR) PMID:16580637; (TS02, immunohistochemistry) PMID:12890732
- Oprd1 (opioid receptor, delta 1): (TS02, immunohistochemistry) PMID:24855103
- Oprk1: (TS02, immunohistochemistry) PMID:24855103
- Oprm1: (TS02, immunohistochemistry) PMID:24855103
- Osgep: (TS02, RT-PCR) PMID:21731673
- Otx1: (TS02, RT-PCR) PMID:21731673
- Pabpc1: (TS02, immunohistochemistry) PMID:30302808
- Pabpc1l (poly(A) binding protein, cytoplasmic 1-like): (TS02, immunohistochemistry) PMID:30302808
- Padi1: (TS02, immunohistochemistry) PMID:27929094
- Padi2: (TS02, immunohistochemistry) PMID:27929094
- Padi3: (TS02, immunohistochemistry) PMID:27929094
- Padi4: (TS02, immunohistochemistry) PMID:27929094
- Padi6: (TS02, immunohistochemistry) PMID:18599511; (TS02, immunohistochemistry) PMID:20830304
- Pafah1b1: (TS02, immunohistochemistry) PMID:12950100
- Pals1: (TS02, immunohistochemistry) PMID:29155075
- Pan2: (TS02, RT-PCR) PMID:31777931
- Pard6a: (TS02, RT-PCR) PMID:21731673
- Parn: (TS02, RT-PCR) PMID:35778392
- Patj: (TS02, immunohistochemistry) PMID:29155075
- Pax2: (TS02, RT-PCR) PMID:21731673
- Pax3: (TS02, RT-PCR) PMID:21731673
- Pax6: (TS02, RT-PCR) PMID:21731673
- Pcna: (TS02, RT-PCR) PMID:21731673
- Pcsk1: (TS02, immunohistochemistry) PMID:16163737
- Pcsk1n: (TS02, immunohistochemistry) PMID:16163737
- Pdcd11: (TS02, knock-in reporter) PMID:26142281
- Pdcd4: (TS02, RT-PCR) PMID:21731673
- Pdgfa: (TS02, immunohistochemistry) PMID:1292572; (TS02, RNA in situ) PMID:1292572
- Pdgfra: (TS02, immunohistochemistry) PMID:1292572; (TS02, RNA in situ) PMID:1292572
- Pecam1: (TS02, RT-PCR) PMID:21731673
- Pex7: (TS02, RT-PCR) PMID:21731673
- Phc1: (TS02, RT-PCR) PMID:21731673
- Phlda2: (TS02, RT-PCR) PMID:35640597
- Pik3ca: (TS02, RT-PCR) PMID:21731673
- Pik3cb: (TS02, RT-PCR) PMID:21731673
- Pik3cd: (TS02, RT-PCR) PMID:21731673
- Pik3r1: (TS02, RT-PCR) PMID:21731673
- Pik3r2: (TS02, RT-PCR) PMID:21731673
- Pik3r3: (TS02, RT-PCR) PMID:21731673
- Pin1: (TS02, RT-PCR) PMID:21731673
- Pin4: (TS02, RT-PCR) PMID:21731673
- Pkd2: (TS02, RNA in situ) PMID:12062060
- Pkmyt1: (TS02, RT-PCR) PMID:21454751
- Pla2g4c: (TS02, immunohistochemistry) PMID:15950603
- Platr4: (TS02, RT-PCR) PMID:36347239
- Plcg1: (TS02, immunohistochemistry) PMID:17634444
- Plekhg3: (TS02, knock-in reporter) PMID:26142281
- Plk1 (polo like kinase 1): (TS02, immunohistochemistry) PMID:28851945
- Pold2: (TS02, immunohistochemistry) PMID:36528861
- Polg: (TS02, knock-in reporter) PMID:26142281
- Polr2a: (TS02, immunohistochemistry) PMID:18599511
- Pou5f1: (TS02, RT-PCR) PMID:21731673; (TS02, RT-PCR) PMID:18096721; 4 more
- Ppard: (TS02, immunohistochemistry) PMID:17328923
- Ppia: (TS02, RT-PCR) PMID:28663368
- Ppm1b: (TS02, immunohistochemistry) PMID:17499977
- Ppp1r8: (TS02, RT-PCR) PMID:31000741
- Pramel25: (TS02, RT-PCR) PMID:21731673
- Pramel26: (TS02, RT-PCR) PMID:21731673
- Pramel7: (TS02, RT-PCR) PMID:21731673
- Prdm1: (TS02, RT-PCR) PMID:21731673
- Prdm5 (PR domain containing 5): (TS02, RT-PCR) PMID:21731673
- Prkca: (TS02, immunohistochemistry) PMID:10882525
- Prkcd: (TS02, immunohistochemistry) PMID:10882525
- Prkcg: (TS02, immunohistochemistry) PMID:10882525
- Prkci (protein kinase C, iota): (TS02, immunohistochemistry) PMID:10882525
- Prkcz: (TS02, immunohistochemistry) PMID:10882525
- Prkd1: (TS02, immunohistochemistry) PMID:10882525
- Psmc4: (TS02, immunohistochemistry) PMID:15237213; (TS02, RT-PCR) PMID:15237213
- Pten: (TS02, RT-PCR) PMID:21731673
- Ptgis: (TS02, immunohistochemistry) PMID:17328923
- Ptgs1: (TS02, immunohistochemistry) PMID:17328923
- Ptk2b: (TS02, immunohistochemistry) PMID:27086609; (TS02, RT-PCR) PMID:27086609
- Qa2: (TS02, immunohistochemistry) PMID:9764360
- Rac1: (TS02, immunohistochemistry) PMID:14516655
- Rad21: (TS02, immunohistochemistry) PMID:40804526
- Rad51ap1: (TS02, RT-PCR) PMID:21731673
- Ralgds: (TS02, immunohistochemistry) PMID:16580637; (TS02, RT-PCR) PMID:16580637
- Rarg: (TS02, RT-PCR) PMID:21731673
- Rbbp4: (TS02, immunohistochemistry) PMID:32285100; (TS02, immunohistochemistry) PMID:25788661
- Rbbp7: (TS02, immunohistochemistry) PMID:24317350; (TS02, RT-PCR) PMID:21731673
- Rbfox2: (TS02, knock-in reporter) PMID:26142281
- Rbm38: (TS02, RT-PCR) PMID:31777931
- Rbpj: (TS02, RT-PCR) PMID:21731673
- Rcor1: (TS02, RT-PCR) PMID:21731673
- Rcor2: (TS02, RT-PCR) PMID:21731673
- Rex2: (TS02, RT-PCR) PMID:21731673
- Rhox5: (TS02, RT-PCR) PMID:21731673
- Ric8a: (TS02, immunohistochemistry) PMID:26062014
- Rif1: (TS02, immunohistochemistry) PMID:15042697; (TS02, RT-PCR) PMID:21731673
- Rmp64: (TS02, RNA in situ) PMID:26178919; (TS02, immunohistochemistry) PMID:26178919
- Rnf114: (TS02, RT-PCR) PMID:21731673
- Rnf125: (TS02, RT-PCR) PMID:21731673
- Rnf2: (TS02, immunohistochemistry) PMID:35640597
- Rpl26: (TS02, RT-PCR) PMID:31000741
- Rpl39: (TS02, RT-PCR) PMID:31000741
- Rpl39l: (TS02, RT-PCR) PMID:21731673
- Rpp25: (TS02, RT-PCR) PMID:21731673
- Rprd2: (TS02, knock-in reporter) PMID:26142281
- Rps20: (TS02, RT-PCR) PMID:31000741
- Rps21 (ribosomal protein S21): (TS02, RT-PCR) PMID:31000741
- Rps6: (TS02, western) PMID:18599511; (TS02, immunohistochemistry) PMID:18599511; 2 more
- Rtcb: (TS02, RT-PCR) PMID:36178098
- Runx1: (TS02, RT-PCR) PMID:35778392
- Rybp: (TS02, immunohistochemistry) PMID:27081692
- Sall4: (TS02, RT-PCR) PMID:21731673
- Sap30: (TS02, RT-PCR) PMID:21731673
- Sarnp: (TS02, knock-in reporter) PMID:26142281
- Sart3 (squamous cell carcinoma antigen recognized by T cells 3): (TS02, immunohistochemistry) PMID:28436127
- Sebox: (TS02, RNA in situ) PMID:10922053
- Senp2: (TS02, knock-in reporter) PMID:26142281
- Sertad1: (TS02, RT-PCR) PMID:31000741
- Setd2: (TS02, immunohistochemistry) PMID:30846735
- Sgk1: (TS02, RT-PCR) PMID:21731673
- Shc1: (TS02, immunohistochemistry) PMID:27385725
- Shh: (TS02, RT-PCR) PMID:21731673
- Siah1a: (TS02, immunohistochemistry) PMID:22132158
- Siah2: (TS02, RNA in situ) PMID:7895278
- Sin3a: (TS02, western) PMID:26353893; (TS02, immunohistochemistry) PMID:26353893; 2 more
- Sinhcaf: (TS02, RT-PCR) PMID:21731673
- Sirt1: (TS02, immunohistochemistry) PMID:12482959
- Slbp: (TS02, immunohistochemistry) PMID:19298784
- Slc10a1: (TS02, RT-PCR) PMID:25896510
- Slc16a3: (TS02, immunohistochemistry) PMID:18385447
- Slc16a7: (TS02, immunohistochemistry) PMID:18385447
- Slc2a3: (TS02, RT-PCR) PMID:21731673
- Slc2a9: (TS02, immunohistochemistry) PMID:14657010
- Slc31a1 (solute carrier family 31, member 1): (TS02, RT-PCR) PMID:21731673
- Slc35f2: (TS02, RT-PCR) PMID:21731673
- Slc38a1: (TS02, immunohistochemistry) PMID:27373508
- Slc38a2: (TS02, immunohistochemistry) PMID:27373508
- Slc39a10: (TS02, immunohistochemistry) PMID:25143461
- Slc39a4: (TS02, RT-PCR) PMID:21731673
- Slc39a6: (TS02, immunohistochemistry) PMID:25143461
- Slc6a19: (TS02, immunohistochemistry) PMID:36611813
- Slc6a4: (TS02, RT-PCR) PMID:15858217
- Slc7a6os: (TS02, RT-PCR) PMID:21731673
- Smad1: (TS02, RT-PCR) PMID:21731673
- Smad4: (TS02, RT-PCR) PMID:21731673
- Smad5 (SMAD family member 5): (TS02, RT-PCR) PMID:21731673
- Smarca4: (TS02, immunohistochemistry) PMID:24670652
- Smarcad1: (TS02, RT-PCR) PMID:21731673
- Smc3: (TS02, immunohistochemistry) PMID:40804526
- Smn1: (TS02, immunohistochemistry) PMID:35848514
- Smyd3: (TS02, immunohistochemistry) PMID:25918436
- Snai1: (TS02, immunohistochemistry) PMID:20046880; (TS02, immunohistochemistry) PMID:25092544
- Snai2: (TS02, immunohistochemistry) PMID:20046880; (TS02, immunohistochemistry) PMID:25092544
- Snd1: (TS02, immunohistochemistry) PMID:23571754
- Sord: (TS02, RT-PCR) PMID:25896510
- Sox11: (TS02, RT-PCR) PMID:21731673
- Sox15: (TS02, RT-PCR) PMID:21731673
- Sox2: (TS02, RT-PCR) PMID:21731673; (TS02, immunohistochemistry) PMID:12514105; 1 more
- Sox21: (TS02, RT-PCR) PMID:27015307
- Sox4: (TS02, RT-PCR) PMID:21731673
- Sp1: (TS02, RT-PCR) PMID:21731673
- Spag1: (TS02, immunohistochemistry) PMID:27053660
- Spin1: (TS02, immunohistochemistry) PMID:18599511
- Spp1: (TS02, RT-PCR) PMID:21731673
- Src: (TS02, immunohistochemistry); (TS02, immunohistochemistry) PMID:21901128
- Srd5a3 (steroid 5 alpha-reductase 3): (TS02, RT-PCR) PMID:31777931
- Srsf2: (TS02, immunohistochemistry) PMID:25896510; (TS02, immunohistochemistry) PMID:37252988
- Stat3: (TS02, immunohistochemistry) PMID:9464852; (TS02, RT-PCR) PMID:21731673
- Stat4 (signal transducer and activator of transcription 4): (TS02, RT-PCR) PMID:21731673
- Stat5a: (TS02, RT-PCR) PMID:21731673
- Stat6: (TS02, RT-PCR) PMID:21731673
- Stra8: (TS02, RT-PCR) PMID:21731673
- Stx2: (TS02, RNA in situ) PMID:15685636
- Supt5: (TS02, immunohistochemistry) PMID:36577375
- Supt6 (SPT6, histone chaperone and transcription elongation factor): (TS02, immunohistochemistry) PMID:30846735; (TS02, knock-in reporter) PMID:26142281; 1 more
- Supv3l1: (TS02, knock-in reporter) PMID:19937380
- Surf6 (surfeit gene 6): (TS02, immunohistochemistry) PMID:16855206
- Suv39h1: (TS02, RT-PCR) PMID:21731673
- Suv39h2: (TS02, RT-PCR) PMID:21731673
- Tacc2: (TS02, RT-PCR) PMID:15237213
- Tacc3: (TS02, RT-PCR) PMID:15237213
- Tap1: (TS02, immunohistochemistry) PMID:9764360
- Tarbp2: (TS02, RT-PCR) PMID:21731673
- Tardbp: (TS02, immunohistochemistry) PMID:20040602; (TS02, RT-PCR) PMID:35778392
- Tbp: (TS02, immunohistochemistry) PMID:17641088
- Tbx3: (TS02, RT-PCR) PMID:21731673
- Tcf15: (TS02, RT-PCR) PMID:21731673
- Tcf7l1: (TS02, RT-PCR) PMID:21731673
- Tcl1: (TS02, RT-PCR) PMID:21731673
- Tead4: (TS02, RT-PCR) PMID:31777931
- Tep1 (telomerase associated protein 1): (TS02, RT-PCR) PMID:21731673
- Tert: (TS02, RT-PCR) PMID:21731673
- Tes: (TS02, RT-PCR) PMID:21731673
- Tet1: (TS02, immunohistochemistry) PMID:20639862
- Tex19.1: (TS02, immunohistochemistry) PMID:18096721; (TS02, RT-PCR) PMID:18096721; 1 more
- Tfcp2l1: (TS02, RT-PCR) PMID:21731673
- Tgfb1: (TS02, RT-PCR) PMID:11675471; (TS02, immunohistochemistry) PMID:1577201
- Tgfb2: (TS02, immunohistochemistry) PMID:1577201
- Tgfb3: (TS02, immunohistochemistry) PMID:1577201
- Tgfbr1: (TS02, immunohistochemistry) PMID:11675471; (TS02, RT-PCR) PMID:21731673; 1 more
- Tgfbr2: (TS02, immunohistochemistry) PMID:11675471; (TS02, immunohistochemistry) PMID:9921650; 1 more
- Tgfbr3: (TS02, RT-PCR) PMID:21731673
- Tgif1: (TS02, RT-PCR) PMID:21731673
- Tinagl1: (TS02, immunohistochemistry) PMID:23021200
- Tjp2: (TS02, immunohistochemistry) PMID:21601268; (TS02, immunohistochemistry) PMID:18817772
- Tle3: (TS02, RT-PCR) PMID:21731673
- Tlr2: (TS02, immunohistochemistry) PMID:21385270
- Tlr4: (TS02, immunohistochemistry) PMID:21385270
- Tmem184a: (TS02, immunohistochemistry) PMID:18321981
- Tmem50b: (TS02, knock-in reporter) PMID:26142281
- Tnks: (TS02, RT-PCR) PMID:32442396; (TS02, western) PMID:32442396
- Tnks2: (TS02, western) PMID:32442396; (TS02, RT-PCR) PMID:32442396
- Toe1: (TS02, immunohistochemistry) PMID:36257135
- Trim2: (TS02, RT-PCR) PMID:21731673
- Trim24: (TS02, RT-PCR) PMID:16880268; (TS02, RT-PCR) PMID:21731673; 2 more
- Trp53: (TS02, immunohistochemistry) PMID:34267371; (TS02, immunohistochemistry) PMID:26428007
- Tuba4a (tubulin, alpha 4A): (TS02, RT-PCR) PMID:21731673
- Tut4: (TS02, RT-PCR) PMID:31777931
- Tut7: (TS02, RT-PCR) PMID:31777931
- Twf1: (TS02, RT-PCR) PMID:21731673
- Twf2: (TS02, RT-PCR) PMID:21731673
- Ube2i: (TS02, immunohistochemistry) PMID:15237213
- Ubtf: (TS02, RT-PCR) PMID:31000741
- Ubxn2a: (TS02, RT-PCR) PMID:21731673
- Ucp2: (TS02, RT-PCR) PMID:35778392
- Upp1: (TS02, RT-PCR) PMID:21731673
- Usp16: (TS02, RT-PCR) PMID:35640597; (TS02, immunohistochemistry) PMID:35640597; 1 more
- Usp28: (TS02, RT-PCR) PMID:21731673
- Utf1: (TS02, RT-PCR) PMID:21731673
- Vcp: (TS02, immunohistochemistry) PMID:30476006
- Wapl: (TS02, immunohistochemistry) PMID:40804526
- Wdr45: (TS02, RT-PCR) PMID:21731673
- Wdr82: (TS02, immunohistochemistry) PMID:21123813
- Wee1 (WEE 1 homolog 1 (S. pombe)): (TS02, RT-PCR) PMID:21454751
- Wee2 (WEE1 homolog 2 (S. pombe)): (TS02, RT-PCR) PMID:21454751
- Wnt1: (TS02, immunohistochemistry) PMID:18351675
- Wnt10b: (TS02, immunohistochemistry) PMID:18351675
- Wnt11: (TS02, immunohistochemistry) PMID:18351675
- Wnt3: (TS02, immunohistochemistry) PMID:18351675
- Wnt5a: (TS02, immunohistochemistry) PMID:18351675
- Wnt7a: (TS02, immunohistochemistry) PMID:18351675
- Wnt7b: (TS02, RT-PCR) PMID:21731673; (TS02, immunohistochemistry) PMID:18351675
- Xpo1 (exportin 1): (TS02, immunohistochemistry) PMID:15237213; (TS02, RT-PCR) PMID:15237213
- Xpo5: (TS02, RT-PCR) PMID:21731673
- Yaf2: (TS02, immunohistochemistry) PMID:27081692
- Yap1: (TS02, RT-PCR) PMID:31777931
- Yes1: (TS02, immunohistochemistry) PMID:21901128; (TS02, immunohistochemistry)
- Yy1 (YY1 transcription factor): (TS02, immunohistochemistry) PMID:10490658; (TS02, immunohistochemistry) PMID:37532472
- Zar1: (TS02, immunohistochemistry) PMID:12539046
- Zbtb45: (TS02, RT-PCR) PMID:21731673
- Zc3h11a: (TS02, immunohistochemistry) PMID:37252988
- Zcchc10: (TS02, RT-PCR) PMID:21731673
- Zcchc8: (TS02, immunohistochemistry) PMID:31747613
- Zfp296: (TS02, RT-PCR) PMID:21731673
- Zfp352: (TS02, RT-PCR) PMID:35640597
- Zfp353-ps: (TS02, RT-PCR) PMID:21731673
- Zfp385a (zinc finger protein 385A): (TS02, RT-PCR) PMID:21731673
- Zfp42: (TS02, immunohistochemistry) PMID:22897771; (TS02, RT-PCR) PMID:21731673; 1 more
- Zfp57: (TS02, RT-PCR) PMID:21731673
- Zfp688: (TS02, immunohistochemistry) PMID:25096407
- Zfp868: (TS02, knock-in reporter) PMID:26142281
- Zkscan5: (TS02, RT-PCR) PMID:21731673
- Zmiz1: (TS02, RT-PCR) PMID:21731673
- Zscan4b: (TS02, RT-PCR) PMID:36178098
- Zscan4c: (TS02, RT-PCR) PMID:31777931; (TS02, RT-PCR) PMID:36178098; 1 more
- Zscan4d: (TS02, RT-PCR) PMID:34405343
- Zscan4f: (TS02, RT-PCR) PMID:35640597

Structure: 2-cell stage embryo
Identifier: EMAPA:16036
Parent terms: is a early embryo; part of 2-cell stage conceptus
